# Rhabdomyosarcoma

Organism: Homo sapiens
Source: DisGeNET, curated associations
Class: Neoplastic Process

Associated genes (15):
- NBN (nibrin): score 0.61; CGI, GENOMICS_ENGLAND; 1 papers
- ALK (ALK receptor tyrosine kinase): score 0.50; CGI; 0 papers
- PTCH1 (patched 1): score 0.50; CTD; 1 papers
- FGFR4 (fibroblast growth factor receptor 4): score 0.47; CGI; 0 papers
- HRAS (HRas proto-oncogene, GTPase): score 0.45; CGI; 0 papers
- DICER1 (dicer 1, ribonuclease III): score 0.44; CGI; 0 papers
- BUB1B (BUB1 mitotic checkpoint serine/threonine kinase B): score 0.42; CGI; 0 papers
- PMS2 (PMS1 homolog 2, mismatch repair system component): score 0.41; CTD; 1 papers
- IGF2 (insulin like growth factor 2): score 0.40; CTD; 1 papers
- MYOD1 (myogenic differentiation 1): score 0.40; CGI; 0 papers
- VEGFA (vascular endothelial growth factor A): score 0.38; CTD; 1 papers
- CNR1 (cannabinoid receptor 1): score 0.31; CTD; 1 papers
- SLC67A1 (solute carrier family 67 member 1): score 0.31; UNIPROT; 0 papers
- PTMA (prothymosin alpha): score 0.31; CTD; 1 papers
- TIMM10 (translocase of inner mitochondrial membrane 10): score 0.31; CTD; 1 papers

UMLS: C0035412
